Disease: ductal carcinoma in situ
Species: Homo sapiens
Database: Alliance of Genome Resources disease annotations
Description: A breast carcinoma in situ that is characterized by being non-invasive, not having spread outside of the duct into the surrounding breast tissue, has material basis in abnormally proliferating cells, derives from epithelial cells.
Identifier: DOID:0060074
Synonyms: DCIS; ductal breast carcinoma in situ; Intraductal Carcinoma; intraductal carcinomas; noninfiltrating intraductal carcinoma; noninfiltrating intraductal carcinomas
Parent terms: is a breast carcinoma in situ; is a Ductal Carcinoma
Child terms with annotated genes: mammary Paget's disease (1)
Evidence codes: IAGP association of genotype and phenotype; IDA direct assay; IEA electronic annotation; IEP expression pattern; IMP mutant phenotype

Associated genes (47):
- AKR1C3 (aldo-keto reductase family 1 member C3): marker, IEP PMID:16735089
- ANG (angiogenin): marker, IEP PMID:15776477
- ANXA1 (annexin A1): marker, IEP PMID:22323911
- AR (androgen receptor): marker, IEP PMID:17543076
- AREG (amphiregulin): marker, IEP PMID:8543395
- BCL2 (BCL2 apoptosis regulator): marker, IEP PMID:12628841
- BIRC5 (baculoviral IAP repeat containing 5): marker, IEP PMID:16421596
- BNIP3 (BCL2 interacting protein 3): marker, IEP PMID:14648660
- BRCA1 (BRCA1 DNA repair associated): marker via orthology, IEA based on Brca1 (Rno)
- BRCA2 (BRCA2 DNA repair associated): implicated, IAGP PMID:16280055 | marker via orthology, IEA based on Brca2 (Rno)
- CASP6 (caspase 6): marker, IEP PMID:10574243
- CCND1 (cyclin D1): marker, IEP PMID:14612904
- CCND2 (cyclin D2): implicated, IDA PMID:14601057
- CDKN1A (cyclin dependent kinase inhibitor 1A): marker, IEP PMID:12628841
- ERBB2 (erb-b2 receptor tyrosine kinase 2): marker, IEP PMID:15788662; IEP PMID:17119686
- ERBB3 (erb-b2 receptor tyrosine kinase 3): marker, IEP PMID:9470844
- ERBB4 (erb-b2 receptor tyrosine kinase 4): marker, IEP PMID:15788662
- FLT1 (fms related receptor tyrosine kinase 1): marker, IEP PMID:15841074
- FOSL1 (FOS like 1, AP-1 transcription factor subunit): marker, IEP PMID:17254320
- HIF1A (hypoxia inducible factor 1 subunit alpha): marker, IEP PMID:16080559
- HOXB13 (homeobox B13): implicated, IDA PMID:19250546
- KLK10 (kallikrein related peptidase 10): marker, IEP PMID:12788170
- MMP2 (matrix metallopeptidase 2): marker, IEP PMID:17642161
- MMP9 (matrix metallopeptidase 9): marker, IEP PMID:14744773
- NOTCH4 (notch receptor 4): implicated, IMP PMID:17440163
- PAK2 (p21 (RAC1) activated kinase 2): implicated, IDA PMID:22886747
- PGR (progesterone receptor): marker, IEP PMID:12628841
- PRKCA (protein kinase C alpha): marker, IEP PMID:15454252
- PTGES (prostaglandin E synthase): marker, IEP PMID:16353170
- PTGS2 (prostaglandin-endoperoxide synthase 2): marker, IEP PMID:18199541; IEP PMID:18237383
- PTK2 (protein tyrosine kinase 2): marker, IEP PMID:15564794
- RB1 (RB transcriptional corepressor 1): marker, IEP PMID:15312366
- RELA (RELA proto-oncogene, NF-kB subunit): implicated, IAGP PMID:17375183
- SOCS1 (suppressor of cytokine signaling 1): marker, IEP PMID:12888825
- SOCS2 (suppressor of cytokine signaling 2): marker, IEP PMID:12888825
- SOCS3 (suppressor of cytokine signaling 3): marker, IEP PMID:12888825
- SRC (SRC proto-oncogene, non-receptor tyrosine kinase): implicated, IDA PMID:17060931
- ST14 (ST14 transmembrane serine protease matriptase): marker, IEP PMID:17163404
- STAT5A (signal transducer and activator of transcription 5A): marker, IEP PMID:16133357; IEP PMID:15609129
- TERT (telomerase reverse transcriptase): marker, IEP PMID:15010825
- TFF1 (trefoil factor 1): marker, IEP PMID:15375487
- TIMP2 (TIMP metallopeptidase inhibitor 2): marker, IEP PMID:14744773
- TIMP4 (TIMP metallopeptidase inhibitor 4): marker, IEP PMID:14744773
- TOP2A (DNA topoisomerase II alpha): marker, IEP PMID:11070118
- TP53 (tumor protein p53): marker, IEP PMID:17119686
- TYMP (thymidine phosphorylase): marker, IEP PMID:9306962
- VEGFA (vascular endothelial growth factor A): marker, IEP PMID:19623180
